intercalated disc
Danio rerio, Gene Ontology annotations

A complex cell-cell junction at which myofibrils terminate in cardiomyocytes; mediates mechanical and electrochemical integration between individual cardiomyocytes. The intercalated disc contains regions of tight mechanical attachment (fasciae adherentes and desmosomes) and electrical coupling (gap junctions) between adjacent cells.

Identifier: GO:0014704
Synonyms: intercalated disk
Parent terms: is a cell-cell contact zone
Aspect: cellular component
Evidence codes: IBA biological aspect of ancestor; IDA direct assay; IEA electronic annotation; IMP mutant phenotype; ISS sequence or structural similarity

Genes annotated directly (8):
- cdh2 (cadherin 2, type 1, N-cadherin (neuronal)): is active in, IBA | located in, ISS
- ctnnb1 (catenin beta 1): located in, IDA PMID:18682726; IEA
- fermt2 (FERM domain containing kindlin 2): located in, IMP PMID:18174465
- gja1b (gap junction protein alpha 1b): located in, ISS
- jupa (junction plakoglobin a): located in, IDA PMID:18682726; IEA
- jupb (junction plakoglobin b): located in, IEA
- lims1 (LIM zinc finger domain containing 1): located in, IDA PMID:21670146
- xirp1 (xin actin binding repeat containing 1): located in, IDA PMID:18682726

Genes annotated directly: is active in, IBA (5):
pkp2 cxadr dspb kcna5 dspa
